lateral forebrain bundle
Danio rerio, Alliance of Genome Resources curated wild-type expression

In the adult bilaterally paired compact tract located lateral to the medial forebrain bundle that extends to the diencephalon. Formed from several fascicles that  originate in the precommissural telencephalon and converge rostrocaudally.  In the seven day old fish bilaterally paired bundle that runs caudally from the anterior commissure to the forebrain. In the caudal diencephalon the bundle divides into two parts. The thinner part runs more laterally and ventrally, and the thicker part was located more medially and dorsally. Both bundles run in the caudal direction toward the cranial wall of the lateral recess of  the diencephalic ventricle, where they apparently exchange some fibers. Then, they continue in the caudal  direction, surrounding the lateral recess from the ventral and dorsal side, and meet close to the caudal wall of lateral recess at the level of the commissure of the posterior tuberculum.

Identifier: ZFA:0007012
Synonyms: fasciculus lateralis telencephali; lateral forebrain bundles
Parent terms: is a white matter; part of forebrain
Child terms with annotated genes: lateral forebrain bundle diencephalon (1); lateral forebrain bundle telencephalon (1)
Aspect: zebrafish anatomy

Genes expressed here (7):
- kiss2 (kisspeptin 2): (Adult, immunohistochemistry) PMID:32470472
- sema6d (semaphorin 6D): (Hatching:Long-pec, RNA in situ) PMID:22330030
- avp (arginine vasopressin): (Larval:Day 5, immunohistochemistry) PMID:24127437
- plxna1b (plexin A1b): (Hatching:Long-pec, RNA in situ) PMID:29107805
- gal (galanin and GMAP prepropeptide): (Larval:Day 4, immunohistochemistry) PMID:22522977; (Larval:Days 7-13, immunohistochemistry) PMID:22522977; 1 more
- oxt (oxytocin): (Larval:Day 5, immunohistochemistry) PMID:24127437
- otpa (orthopedia homeobox a): (Larval:Day 5, immunohistochemistry) PMID:24127437

Further genes annotated to more specific terms (2):
calb2b, plxna4
